# Vasculature-fibroblast

Organism: Homo sapiens
Source: Enrichr library Tabula Sapiens
Set type: marker genes of a cell type
Resource: https://tabula-sapiens-portal.ds.czbiohub.org/

Genes (100):
ADH1B APOD APOE C1R C1S CCDC80 COL1A1 COL1A2 COL3A1 COL6A2 CST3 DCN EEF1A1 FBLN1 FOS FTH1 FTL GPX3 GSN HSP90AA1 IFITM3 IGFBP5 IGFBP6 IGFBP7 JUN
MFAP5 MGP MT-ATP6 MT-CO1 MT-CO2 MT-CO3 MT-CYB MT-ND3 MT-ND4 MT2A PLA2G2A RACK1 RPL10A RPL11 RPL12 RPL13A RPL14 RPL15 RPL18 RPL18A RPL19 RPL21 RPL26 RPL27A RPL28
RPL29 RPL3 RPL30 RPL32 RPL34 RPL35 RPL35A RPL36 RPL37 RPL37A RPL39 RPL41 RPL5 RPL6 RPL7A RPL8 RPL9 RPLP0 RPLP1 RPLP2 RPS11 RPS13 RPS14 RPS15 RPS15A
RPS16 RPS18 RPS19 RPS2 RPS20 RPS23 RPS24 RPS27 RPS27A RPS28 RPS29 RPS3 RPS3A RPS4X RPS5 RPS6 RPS8 RPS9 S100A6 SPARCL1 TIMP1 TIMP3 TMSB4X TPT1 VIM
